Organism: Homo sapiens
Source: Alliance of Genome Resources disease annotations
Evidence codes: IAGP association of genotype and phenotype

Associated genes (1):
- COL2A1 (collagen type II alpha 1 chain): implicated, IAGP

Disease: spondyloperipheral dysplasia
An osteochondrodysplasia characterized by platyspondyly, brachydactyly type E changes, bilateral short ulnae, and mild short stature that has material basis in heterozygous mutation in the COL2A1 gene on chromosome 12q13.11.
Identifier: DOID:0112195
Synonyms: familial spondyloepiphyseal dysplasia; spondyloperipheral dysplasia, short ulna; spondyloperipheral dysplasia-short ulna syndrome; spondyloperipheral dysplasia with short ulna
Parent terms: is a autosomal dominant disease; is a osteochondrodysplasia
